Organism: Homo sapiens
Source: miEAA, GO Annotations indirect mature

microRNAs (11):
- hsa-miR-1-3p
- hsa-miR-130a-3p
- hsa-miR-130b-3p
- hsa-miR-138-5p
- hsa-miR-192-5p
- hsa-miR-20a-5p
- hsa-miR-20b-5p
- hsa-miR-215-5p
- hsa-miR-218-5p
- hsa-miR-27a-3p
- hsa-miR-27b-3p

microRNA set: negative regulation of connective tissue replacement involved in inflammatory response wound healing (GO:1904597)
